Organism: Macaca mulatta
Source: Gene Ontology annotations
Aspect: biological process
Evidence codes: IEA electronic annotation

Genes annotated directly (1):
- STOX1 (storkhead box 1): involved in, IEA

GO term: positive regulation of otic vesicle morphogenesis
Any process that activates or increases the frequency, rate or extent of otic vesicle morphogenesis.
Identifier: GO:1904120
Synonyms: up regulation of otic vesicle morphogenesis; up-regulation of otic vesicle morphogenesis; upregulation of otic vesicle morphogenesis
Parent terms: is a positive regulation of animal organ morphogenesis; is a regulation of otic vesicle morphogenesis; is a positive regulation of morphogenesis of an epithelium
Regulates: positively regulates otic vesicle morphogenesis
